Organism: Homo sapiens
Source: Probes & Drugs

Targets (17):
- BLM (BLM RecQ like helicase): biochemical pActivity 4.7
- CHRM1 (cholinergic receptor muscarinic 1): biochemical pActivity 6.0
- CYP2D6 (cytochrome P450 family 2 subfamily D member 6 (gene/pseudogene)): biochemical pActivity 4.5
- CYP3A4 (cytochrome P450 family 3 subfamily A member 4): biochemical pActivity 4.1
- HTR3A (5-hydroxytryptamine receptor 3A): agonist; biochemical pActivity 6.35; cellular pActivity 5.55
- HTR3B (5-hydroxytryptamine receptor 3B): agonist; biochemical pActivity 6.35; cellular pActivity 5.55
- HTR3C (5-hydroxytryptamine receptor 3C): biochemical pActivity 7.76; cellular pActivity 7.76
- HTR3D (5-hydroxytryptamine receptor 3D): biochemical pActivity 7.76; cellular pActivity 7.76
- HTR3E (5-hydroxytryptamine receptor 3E): biochemical pActivity 7.76; cellular pActivity 7.76
- KMT2A (lysine methyltransferase 2A): biochemical pActivity 4.4
- LMNA (lamin A/C): biochemical pActivity 5.2
- MAPT (microtubule associated protein tau): biochemical pActivity 5.5
- MEN1 (menin 1): biochemical pActivity 4.4
- PMP22 (peripheral myelin protein 22): biochemical pActivity 4.37
- POLB (DNA polymerase beta): biochemical pActivity 4.55
- THPO (thrombopoietin): biochemical pActivity 5.5
- TSHR (thyroid stimulating hormone receptor): biochemical pActivity 6.9

Compound: meta-chlorphenylbiguanide
